Disease: Y-linked spermatogenic failure 2
Species: Xenopus tropicalis
Database: Alliance of Genome Resources disease annotations
Description: A spermatogenic failure that is characterized by nonobstroctive azoospermia or oligozoospermia that has material basis in interstitial deletions on the Yq11.221 chromosomal region.
Identifier: DOID:0070187
Synonyms: HYPOSPERMATOGENESIS, NONOBSTRUCTIVE, Y-LINKED; nonobstructive azoospermia, Y-linked; nonobstructive spermatogenic failure, Y-linked; SPGFY2; Y-linked nonobstructive oligospermia; Y-linked nonobstructive oligozoospermia
Parent terms: is a Y-linked monogenic disease; is a spermatogenic failure
Evidence codes: IEA electronic annotation

Associated genes (1):
- usp9x (ubiquitin specific peptidase 9 X-linked): implicated via orthology, IEA based on USP9Y (Hsa)
